Organism: Homo sapiens
Source: Harmonizome dataset GWASdb SNP-Disease Associations
Set type: disease
Association: gene-disease associations by manual GWAS curation
Measurement: genetic association by data aggregation from genome-wide association and other genetic association studies

Genes (91):
TCF19 MSH5 C2 CFB WHR1 TSBP1 MUCL3 BTNL2 VARS2 C6orf15 HLA-DQA1 GPANK1 PRRC2A ABCF1 HCG18 NOTCH4 MUC22 TRIM31 MUC21 RNF39 POU5F1 POLR1H PSORS1C1 HCG9 PSORS1C3
MICB GPSM3 TNIP1 LOC100506023 IKZF3 TRAF3 DTNBP1 SGCZ GSDMB TNPO3 RORA SHISAL2A ZPBP2 SEC22A NTF3 KALRN LRRK2 PLEKHG5 MEGF11 ZNF667 RASSF2 PLCL1 CORO1C NUF2 MTSS1
NKAIN3 MAMLD1 IVD ROR1 ANK1 PTPN22 RRN3 RSBN1 BARX2 ADCY5 STARD3 CSN1S2BP SLIT3 EDA SLC39A11 SH3GLB2 CNTN5 CAMKMT IDO2 PSTPIP1 NPAS3 GNA14 PHTF1 TOX KIAA1549
STAT4 NFATC1 KCNAB1 TBX5 NKX2-3 PDE4D ANKRD55 RAPGEF4 SCAMP5 CTNNA3 PATJ BCL2L15 VAC14 FGD5 CD226 TCAP

Gene list: myasthenia gravis
OMIM mapping confirmed by DO. [SN]. (Human Disease Ontology, DOID_437)
Link: http://jjwanglab.org/gwasdb/gwasdb2/gwasdb2/go_trait/DOID:437
